Organism: Mus musculus
Source: TFLink, small-scale evidence

Targets (4):
- Nos2 (nitric oxide synthase 2, inducible): inferred by curator [TRED, TRRUST]; PMID 17202159, 29087512, 12896968
- Nanos2 (nanos C2HC-type zinc finger 2): inferred by curator [TRRUST]; PMID 29087512, 12896968
- Pcyt1a (phosphate cytidylyltransferase 1, choline, alpha isoform): inferred by curator [TRRUST]; PMID 19168148, 29087512, 16157598
- Serpine1 (serine (or cysteine) peptidase inhibitor, clade E, member 1): inferred by curator [TRRUST]; PMID 29087512, 16314510

Transcription factor: Elk3 (ETS transcription factor ELK3)
